Disease: sphingolipidosis
Species: Xenopus laevis
Database: Alliance of Genome Resources disease annotations
Description: A lipid storage disease characterized by functional deficiencies in the enzymes needed for lysosomal degradation of sphingolipid substrates.
Identifier: DOID:1927
Synonyms: sphingolipidoses; sphingolipid storage disease; sphingolipid storage diseases
Parent terms: is a Lysosomal Storage Diseases, Nervous System; is a lipid storage disease
Child terms with annotated genes: mucosulfatidosis (1); Farber lipogranulomatosis (1); metachromatic leukodystrophy (7); Krabbe disease (3); Fabry disease (6); Niemann-Pick disease (4); Gaucher's disease (7); gangliosidosis (5); sea-blue histiocytosis (2); Sulfatidosis (8)
Evidence codes: IEA electronic annotation

Associated genes (1):
- asah1.L (N-acylsphingosine amidohydrolase (acid ceramidase) 1 L homeolog): implicated via orthology, IEA based on ASAH1 (Hsa)

Further genes annotated to more specific terms (31):
psap.L, galc.L, arsa.S, mal.L, tnf.S, arsa.L, glb1.L, gm2a.L, pklr.L, agt.L, npc2.S, npc2.L, arsa.2.L, agt.S, smpd1.L, vdr.S, hexb.S, mal.S, tnf.L, npc1.L, apoe.L, sumf1.L, pklr.S, apoe.S, gm2a.S,
hexb.L, chit1.S, vdr.L, ace.L, psap.S, gla.S
